# serous acinar cell

Organism: Homo sapiens
Source: Harmonizome dataset TISSUES Text-mining Tissue Protein Expression Evidence Scores
Set type: tissue
Association: protein-tissue associations from automated text-mining of biomedical literature
Measurement: association by text-mining

Genes (34):
CA6, CA2, LTF, LYZ, CST1, CA3, SERPINA1, CST4, CFTR, MAML2, AQP5, LCN1, MUC7, BMP1, SLC22A8, ANO1, MUC1, MUC4, BMP6, AQP3, HLA-E, SERPINA4, TF, KLK1, CD79A,
ANXA1, ENO2, SCGB1A1, KRT5, KRT8, AQP4, TAP1, CYP1A2, CST3
